Phenotype: Polyclonal elevated circulating IgE concentration
Species: Homo sapiens
Database: Human Phenotype Ontology gene annotations
Description: A heterogeneous increase in IgE mmunoglobulins characterized by a diffuse band on serum electrophoresis.
Identifier: HP:0032339
Parent terms: is a Increased circulating IgE concentration

Genes with this phenotype in their diseases (1):
- IKZF2 (IKAROS family zinc finger 2): immunodysregulation with variable immunodeficiency and autoimmunity (OMIM:621233, 1/2)
